GO term: regulation of modification of postsynaptic actin cytoskeleton
Species: Mus musculus
Database: Gene Ontology annotations
Description: Any process that modulates the frequency, rate or extent of modification of postsynaptic actin cytoskeleton.
Identifier: GO:1905274
Synonyms: regulation of postsynaptic actin cytoskeleton remodelling
Parent terms: is a regulation of modification of postsynaptic structure
Regulates: regulates modification of postsynaptic actin cytoskeleton
Aspect: biological process
Evidence codes: IDA direct assay; IEA electronic annotation; IEP expression pattern; IMP mutant phenotype; ISO sequence orthology

Genes annotated directly (8):
- Dip2a (disco interacting protein 2 homolog A): involved in, IDA PMID:31600191; IEP PMID:31600191; IMP PMID:31600191
- Rhoa (ras homolog family member A): involved in, IEA; ISO
- Cttnbp2 (cortactin binding protein 2): involved in, ISO; IEA
- Cyfip1 (cytoplasmic FMR1 interacting protein 1): involved in, IDA (occurs in neocortex) PMID:24050404; IMP (occurs in neocortex) PMID:24050404
- Itsn1 (intersectin 1 (SH3 domain protein 1A)): involved in, ISO; IEA
- Ptk2 (PTK2 protein tyrosine kinase 2): involved in, IDA (occurs in glutamatergic synapse; occurs in hippocampal formation) PMID:19553453; IMP (occurs in glutamatergic synapse; occurs in hippocampal formation) PMID:19553453
- Amot (angiomotin): involved in, ISO; IEA
- Prmt8 (protein arginine N-methyltransferase 8): involved in, IDA (occurs in hippocampal formation) PMID:32521269; IEP (occurs in hippocampal formation) PMID:32521269; IMP (occurs in hippocampal formation) PMID:32521269

Genes annotated directly: involved in, ISO (7):
Myh10, Tiam1, Cap2, Limk1, Kalrn, Marcks, Baiap2
